Gene list: regulation of lymphocyte activation
Species: Homo sapiens
Database: Harmonizome dataset GO Biological Process Annotations 2025
Description: Any process that modulates the frequency, rate or extent of lymphocyte activation. (Gene Ontology, GO_0051249)
Link: http://amigo.geneontology.org/amigo/term/GO:0051249
Set type: biological process
Association: gene-biological process associations from curated gene annotations
Measurement: association by literature curation

Genes (19):
DCAF15, CD19, KLRC3, KAT2A, KLRD1, CCL5, CD4, SPNS1, KLRC1, LCK, PAG1, IKZF3, FCRL3, THEMIS2, CRTAM, LEP, CLEC7A, SLC6A20, KLRC2
